Organism: Mus musculus
Source: miEAA, GO Annotations indirect mature

microRNAs (10):
mmu-miR-17-5p mmu-miR-223-3p mmu-miR-340-5p mmu-miR-34b-5p mmu-miR-425-5p mmu-miR-466d-5p mmu-miR-466i-5p mmu-miR-466k mmu-miR-466l-5p mmu-miR-541-5p

microRNA set: soluble NSF attachment protein activity (GO:0005483)
